Organism: Homo sapiens
Source: Gene Ontology annotations
Aspect: biological process
Evidence codes: IBA biological aspect of ancestor; IDA direct assay; IEA electronic annotation; IMP mutant phenotype; ISS sequence or structural similarity

Genes annotated directly (13):
- JAK2 (Janus kinase 2): involved in, IEA
- SPINT2 (serine peptidase inhibitor, Kunitz type 2): acts upstream of or within, IDA PMID:19592578
- JAG1 (jagged canonical Notch ligand 1): involved in, IDA PMID:11549580
- PODXL (podocalyxin like): involved in, ISS; IBA
- BMP4 (bone morphogenetic protein 4): involved in, IEA
- PTK2 (protein tyrosine kinase 2): involved in, IDA PMID:21703394
- GTPBP4 (GTP binding protein 4): involved in, IDA PMID:17210637
- B4GALNT2 (beta-1,4-N-acetyl-galactosaminyltransferase 2 (SID blood group)): involved in, IDA PMID:16024623
- NF2 (NF2, moesin-ezrin-radixin like (MERLIN) tumor suppressor): involved in, IDA PMID:17210637
- MUC21 (mucin 21, cell surface associated): involved in, IBA
- WNT1 (Wnt family member 1): involved in, IMP PMID:17072303
- CDH1 (cadherin 1): involved in, IMP PMID:19653274
- BMP2 (bone morphogenetic protein 2): involved in, IEA

Further genes annotated to more specific terms (178):
CCL28, YTHDF2, SCRIB, GPNMB, RC3H2, AKT1, TNFSF4, TRPV4, LGALS3, MIR31, FXYD5, METTL3, MAP2K1, SDC4, IFNB1, SOCS1, PSMA4, MIRLET7G, ZC3H12A, IL1RN, PSMA5, C1QTNF1, ADIPOQ, MIR21, CCL21,
PDCD1, CD69, CBFB, CTSG, HMGB1, KLF4, RAG2, CRTAM, AKNA, DUSP3, FOXJ1, ZC3H8, ZNF703, IL2, ANXA1, VTCN1, PRNP, EPCAM, TBX21, VSIG4, PTPN22, IFNL1, ARG1, PPARA, PLA2G5,
LAPTM5, APOA1, ABCA12, LILRB2, WNK1, BTLA, MIR221, BMP6, TIGIT, IL10, VEGFA, JAK3, PDCD1LG2, MIR125A, MIR30B, CD274, FGL1, ILDR2, MIR141, PSMB4, TARM1, DAPL1, TNFRSF14, PSMB3, LGALS9B,
IRF1, ADAMTS18, CR1, PSMA3, HLA-E, MIA3, TWSG1, RUNX1, LAX1, MIR27A, CDSN, ASS1, CSK, MYADM, SH2B3, CEACAM1, PSMB9, LILRB4, MIR181C, CBLB, SMAD7, PSMB8, CD300A, LOXL3, CBL,
PRKAR1A, HLA-DRB1, TGFB1, FOXP3, UFL1, SOCS5, STAT5A, PSMA2, LGALS1, TIPE2, XCL1, DLG5, PLA2G2D, SERPINE2, PLA2G2A, SPI1, RIPOR2, PRKCD, LILRB1, CDKN2A, FYN, PSMA6, MIR146A, TNFSF18, IHH,
MAP2K5, PLA2G2F, PAG1, TNFRSF21, ARG2, CCL25, HLA-G, PSMA7, RC3H1, ASCL2, ADTRP, MAD2L2, MDK, NOTCH1, LGALS9, GLI3, PTPN11, CXCL12, PRKG1, PLG, NEXMIF, GNRH1, HAVCR2, RUNX3, VSIR,
PPM1F, PSMB2, ZBTB7B, PSMB10, LGALS9C, TMEM131L, BTN2A2, CTLA4, IFNA2, ALOX12, MIR222, CD9, PSMB1, CEBPB, PTPN2, LAG3, RGCC, GLMN, PSMA1, MIRLET7E, SPN, SWAP70, MAPK7, HFE, IL4I1,
SLC4A2, NOTCH4, TMX1

GO term: negative regulation of cell-cell adhesion
Any process that stops, prevents or reduces the rate or extent of cell adhesion to another cell.
Identifier: GO:0022408
Synonyms: down regulation of cell-cell adhesion; down-regulation of cell-cell adhesion; downregulation of cell-cell adhesion
Parent terms: is a negative regulation of cell adhesion; is a regulation of cell-cell adhesion
Regulates: negatively regulates cell-cell adhesion
Child terms with annotated genes: negative regulation of cell-cell adhesion mediated by integrin (2); negative regulation of homotypic cell-cell adhesion (12); negative regulation of heterotypic cell-cell adhesion (10); negative regulation of calcium-dependent cell-cell adhesion (1); negative regulation of calcium-independent cell-cell adhesion (1); delamination (7); negative regulation of leukocyte cell-cell adhesion (141); negative regulation of cell-cell adhesion mediated by cadherin (11)
